microRNA set: GO0045616 regulation of keratinocyte differentiation
Species: Homo sapiens
Database: miEAA, miRWalk GO mature

microRNAs (13):
- hsa-miR-124-3p
- hsa-miR-138-5p
- hsa-miR-146a-5p
- hsa-miR-148b-3p
- hsa-miR-18a-5p
- hsa-miR-193b-3p
- hsa-miR-200b-3p
- hsa-miR-200c-3p
- hsa-miR-378a-3p
- hsa-miR-423-5p
- hsa-miR-429
- hsa-miR-584-5p
- hsa-miR-615-3p
